Organism: Rattus norvegicus
Source: Gene Ontology annotations
Aspect: biological process
Evidence codes: IEA electronic annotation; IEP expression pattern; IMP mutant phenotype; ISO sequence orthology; ISS sequence or structural similarity; NAS non-traceable author statement

Genes annotated directly (22):
- Aplf (aprataxin and PNKP like factor): involved in, IEA; ISO
- Bsg (basigin): involved in, IEP PMID:12141934
- Calca (calcitonin-related polypeptide alpha): involved in, IEA; ISO
- Cst3 (cystatin C): involved in, IEP PMID:16935259
- Emp2 (epithelial membrane protein 2): involved in, ISS; ISO
- Fbln1 (fibulin 1): involved in, IEP PMID:15112320
- Hspg2 (heparan sulfate proteoglycan 2): involved in, IEP PMID:10372552
- Igfbp7 (insulin-like growth factor binding protein 7): involved in, IEP PMID:15284205
- Il11ra1 (interleukin 11 receptor subunit alpha 1): involved in, IMP PMID:11570967
- Itgb3 (integrin subunit beta 3): involved in, IEP PMID:16528553
- Lif (LIF, interleukin 6 family cytokine): acts upstream of or within, ISO | involved in, ISO
- Plau (plasminogen activator, urokinase): involved in, IEP PMID:15019809
- Ppard (peroxisome proliferator-activated receptor delta): acts upstream of or within, ISO | involved in, IEP PMID:12773104
- Ptgs2 (prostaglandin-endoperoxide synthase 2): acts upstream of or within, ISO | involved in, IMP PMID:17485303
- Serpine2 (serpin family E member 2): involved in, IEP PMID:11457471
- Sod1 (superoxide dismutase 1): acts upstream of or within, ISO | involved in, ISS
- Sostdc1 (sclerostin domain containing 1): involved in, NAS PMID:12390898
- Stc1 (stanniocalcin 1): involved in, IEP PMID:16735553
- Stc2 (stanniocalcin 2): involved in, IEP PMID:16735553
- Tgfbr1 (transforming growth factor, beta receptor 1): involved in, IEP PMID:16426643
- Tgfbr2 (transforming growth factor, beta receptor 2): involved in, IEP PMID:16426643
- Tppp3 (tubulin polymerization-promoting protein family member 3): involved in, ISS; IEA; ISO

Genes annotated directly: acts upstream of or within, ISO (41):
A1cf, Arid1a, Atr, Ddr1, Epo, Errfi1, Exoc1, Fkbp4, Ggn, Grn, Hmx3, Ints1, Klf9, Lamb1, Mir143, Mir20a, Mir26a1, Mirlet7a-2, Mirlet7a1, Mirlet7b, Mirlet7c-1, Mirlet7c-2, Mirlet7d, Mmp2, Mmp9,
Mst1, Mug1, Nlrp5, Ooep, Polr1b, Prdm14, Prss29, Ptgis, Pzp2, Reck, Rxra, Tead4, Trim28, Ube2q1, Ubtfl1, Vmp1

Genes annotated directly: involved in, ISO (4):
- Acod1 (aconitate decarboxylase 1)
- Cdh1 (cadherin 1)
- Pcsk5 (proprotein convertase subtilisin/kexin type 5)
- Fut7 (fucosyltransferase 7)

Further genes annotated to more specific terms (3):
Itgb4 Smad2 Smad3

GO term: embryo implantation
Attachment of the blastocyst to the uterine lining.
Identifier: GO:0007566
Synonyms: blastocyst implantation
Parent terms: is a reproductive process; part of multicellular organism development; part of female pregnancy
Child terms with annotated genes: trophoblast cell migration (5)
